Organism: Homo sapiens
Source: Harmonizome dataset HMDB Metabolites of Enzymes
Set type: metabolite
Association: protein-metabolite associations by manual literature curation
Measurement: association by literature curation

Genes (120):
- AGK (acylglycerol kinase)
- AKAP13 (A-kinase anchoring protein 13)
- ARAF (A-Raf proto-oncogene, serine/threonine kinase)
- ARHGAP29 (Rho GTPase activating protein 29)
- ARHGAP45 (Rho GTPase activating protein 45)
- ARHGEF2 (Rho/Rac guanine nucleotide exchange factor 2)
- ARHGEF28 (Rho guanine nucleotide exchange factor 28)
- AWAT1 (acyl-CoA wax alcohol acyltransferase 1)
- AWAT2 (acyl-CoA wax alcohol acyltransferase 2)
- BRAF (B-Raf proto-oncogene, serine/threonine kinase)
- CDC42BPA (CDC42 binding protein kinase alpha)
- CDC42BPB (CDC42 binding protein kinase beta)
- CDC42BPG (CDC42 binding protein kinase gamma)
- CDIPT (CDP-diacylglycerol--inositol 3-phosphatidyltransferase)
- CDS1 (CDP-diacylglycerol synthase 1)
- CDS2 (CDP-diacylglycerol synthase 2)
- CEL (carboxyl ester lipase)
- CHN1 (chimerin 1)
- CHN2 (chimerin 2)
- CHPT1 (choline phosphotransferase 1)
- CIT (citron rho-interacting serine/threonine kinase)
- DAGLA (diacylglycerol lipase alpha)
- DAGLB (diacylglycerol lipase beta)
- DEF8 (differentially expressed in FDCP 8 homolog)
- DGAT1 (diacylglycerol O-acyltransferase 1)
- DGAT2 (diacylglycerol O-acyltransferase 2)
- DGAT2L6 (diacylglycerol O-acyltransferase 2 like 6)
- DGKA (diacylglycerol kinase alpha)
- DGKB (diacylglycerol kinase beta)
- DGKD (diacylglycerol kinase delta)
- DGKE (diacylglycerol kinase epsilon)
- DGKG (diacylglycerol kinase gamma)
- DGKH (diacylglycerol kinase eta)
- DGKI (diacylglycerol kinase iota)
- DGKK (diacylglycerol kinase kappa)
- DGKQ (diacylglycerol kinase theta)
- DGKZ (diacylglycerol kinase zeta)
- GAL3ST1 (galactose-3-O-sulfotransferase 1)
- GMIP (GEM interacting protein)
- KSR1 (kinase suppressor of ras 1)
- KSR2 (kinase suppressor of ras 2)
- LIPC (lipase C, hepatic type)
- LIPE (lipase E, hormone sensitive type)
- LIPF (lipase F, gastric type)
- LIPG (lipase G, endothelial type)
- LPL (lipoprotein lipase)
- MOGAT1 (monoacylglycerol O-acyltransferase 1)
- MOGAT2 (monoacylglycerol O-acyltransferase 2)
- MOGAT3 (monoacylglycerol O-acyltransferase 3)
- MYO9A (myosin IXA)
- MYO9B (myosin IXB)
- PCYT1A (phosphate cytidylyltransferase 1A, choline)
- PDZD8 (PDZ domain containing 8)
- PGS1 (phosphatidylglycerophosphate synthase 1)
- PITPNM1 (phosphatidylinositol transfer protein membrane associated 1)
- PLCB1 (phospholipase C beta 1)
- PLCB2 (phospholipase C beta 2)
- PLCB3 (phospholipase C beta 3)
- PLCB4 (phospholipase C beta 4)
- PLCD1 (phospholipase C delta 1)
- PLCD3 (phospholipase C delta 3)
- PLCD4 (phospholipase C delta 4)
- PLCE1 (phospholipase C epsilon 1)
- PLCG1 (phospholipase C gamma 1)
- PLCG2 (phospholipase C gamma 2)
- PLCH1 (phospholipase C eta 1)
- PLCH2 (phospholipase C eta 2)
- PLCZ1 (phospholipase C zeta 1)
- PLEKHM1 (pleckstrin homology and RUN domain containing M1)
- PLEKHM1P1 (pleckstrin homology and RUN domain containing M1 pseudogene 1)
- PLEKHM3 (pleckstrin homology domain containing M3)
- PLPP1 (phospholipid phosphatase 1)
- PLPP2 (phospholipid phosphatase 2)
- PLPP3 (phospholipid phosphatase 3)
- PNLIP (pancreatic lipase)
- PNLIPRP1 (pancreatic lipase related protein 1)
- PNLIPRP2 (pancreatic lipase related protein 2 (gene/pseudogene))
- PNLIPRP3 (pancreatic lipase related protein 3)
- PNPLA2 (patatin like domain 2, triacylglycerol lipase)
- PNPLA3 (patatin like domain 3, 1-acylglycerol-3-phosphate O-acyltransferase)
- PNPLA4 (patatin like domain 4, phospholipase and triacylglycerol lipase)
- PRKCA (protein kinase C alpha)
- PRKCB (protein kinase C beta)
- PRKCD (protein kinase C delta)
- PRKCE (protein kinase C epsilon)
- PRKCG (protein kinase C gamma)
- PRKCH (protein kinase C eta)
- PRKCI (protein kinase C iota)
- PRKCQ (protein kinase C theta)
- PRKCZ (protein kinase C zeta)
- PRKD1 (protein kinase D1)
- PRKD2 (protein kinase D2)
- PRKD3 (protein kinase D3)
- RACGAP1 (Rac GTPase activating protein 1)
- RAF1 (Raf-1 proto-oncogene, serine/threonine kinase)
- RAPGEF2 (Rap guanine nucleotide exchange factor 2)
- RASGRP1 (RAS guanyl releasing protein 1)
- RASGRP2 (RAS guanyl releasing protein 2)
- RASGRP3 (RAS guanyl releasing protein 3)
- RASGRP4 (RAS guanyl releasing protein 4)
- RASSF1 (Ras association domain family member 1)
- RASSF5 (Ras association domain family member 5)
- ROCK1 (Rho associated coiled-coil containing protein kinase 1)
- ROCK2 (Rho associated coiled-coil containing protein kinase 2)
- SGMS1 (sphingomyelin synthase 1)
- SGMS2 (sphingomyelin synthase 2)
- SNTG1 (syntrophin gamma 1)
- STAC (SH3 and cysteine rich domain)
- STAC2 (SH3 and cysteine rich domain 2)
- STAC3 (SH3 and cysteine rich domain 3)
- TNS2 (tensin 2)
- TRPC3 (transient receptor potential cation channel subfamily C member 3)
- TRPC6 (transient receptor potential cation channel subfamily C member 6)
- TRPC7 (transient receptor potential cation channel subfamily C member 7)
- UNC13A (unc-13 homolog A)
- UNC13B (unc-13 homolog B)
- UNC13C (unc-13 homolog C)
- VAV1 (vav guanine nucleotide exchange factor 1)
- VAV2 (vav guanine nucleotide exchange factor 2)
- VAV3 (vav guanine nucleotide exchange factor 3)

Set: DG(22:5(4Z,7Z,10Z,13Z,16Z)/18:3(9Z,12Z,15Z)/0:0)
Link: http://www.hmdb.ca/metabolites/HMDB07714
